Organism: Dictyostelium discoideum
Source: Gene Ontology annotations
Aspect: biological process
Evidence codes: IBA biological aspect of ancestor; IEA electronic annotation; IMP mutant phenotype; ISS sequence or structural similarity

Genes annotated directly (8):
- DDB_G0275667 (hypothetical protein): involved in, IBA
- gtpbp3 (GTP-binding protein 3): involved in, IBA
- elp3 (GCN5-related N-acetyltransferase): involved in, IMP PMID:32609816
- ctu1 (ATP-binding domain-containing protein 3): involved in, IMP PMID:32609816; IEA
- elp4 (RNA polymerase II elongator complex subunit): involved in, IEA; IBA
- DDB_G0292448 (hypothetical protein): involved in, IMP PMID:32609816; IBA
- ctu2 (cytosolic thiouridylase subunit 2): involved in, IEA; ISS
- elp1 (IKI3 domain-containing protein): acts upstream of or within, ISS | involved in, IEA

Genes annotated directly: involved in, IEA (6):
DDB_G0268624 DDB_G0276569 DDB_G0283737 DDB_G0289183 elp2 mocs3

Further genes annotated to more specific terms (2):
- trmu (tRNA -methyltransferase)
- DDB_G0291816 (hypothetical protein)

GO term: tRNA wobble uridine modification
The process in which a uridine at position 34 of a tRNA is post-transcriptionally modified. The wobble nucleoside of the tRNA sequence  (position 34) corresponds to the first position of the anticodon.
Identifier: GO:0002098
Parent terms: is a tRNA wobble base modification
Child terms with annotated genes: tRNA wobble position uridine thiolation (5); tRNA wobble base 5-methoxycarbonylmethyl-2-thiouridinylation (2); mitochondrial tRNA wobble uridine modification (3)
